# GOBP_REGULATION_OF_MOTILE_CILIUM_ASSEMBLY

Organism: Homo sapiens
Source: MSigDB 2026.2.Hs, GO biological process

regulation of motile cilium assembly

Members (5):
KATNIP LRRK2 RAB29 ZMYND10 RAB10

Exact source: GO:1905503
